# Gap Junction Assembly R-HSA-190861

Organism: Homo sapiens
Source: Enrichr library Reactome 2022
Set type: genes taking part in a curated pathway
Resource: https://reactome.org/download-data

Genes (16):
- GJA1 (gap junction protein alpha 1)
- GJA3 (gap junction protein alpha 3)
- GJA4 (gap junction protein alpha 4)
- GJA5 (gap junction protein alpha 5)
- GJA8 (gap junction protein alpha 8)
- GJB1 (gap junction protein beta 1)
- GJB2 (gap junction protein beta 2)
- GJB3 (gap junction protein beta 3)
- GJB4 (gap junction protein beta 4)
- GJB5 (gap junction protein beta 5)
- GJB6 (gap junction protein beta 6)
- GJB7 (gap junction protein beta 7)
- GJC2 (gap junction protein gamma 2)
- GJD2 (gap junction protein delta 2)
- GJD3 (gap junction protein delta 3)
- GJD4 (gap junction protein delta 4)
